# biosynthetic process of antibacterial peptides active against Gram-negative bacteria

Organism: Bos taurus
Source: Gene Ontology annotations
Aspect: biological process
Evidence codes: IEA electronic annotation

The chemical reactions and pathways resulting in the formation of an antibacterial peptide with activity against Gram-negative bacteria.

Genes annotated directly (1):
- ELANE (elastase, neutrophil expressed): involved in, IEA

Identifier: GO:0002812
Parent terms: is a antibacterial peptide biosynthetic process; part of defense response to Gram-negative bacterium
